Organism: Candidozyma auris
Source: Gene Ontology annotations
Aspect: molecular function
Evidence codes: IEA electronic annotation

Genes annotated directly (2):
- FBA1 (fructose-bisphosphate aldolase FBA1): enables, IEA
- CJI97_005321: enables, IEA

Further genes annotated to more specific terms (2):
- CJI97_001274
- B9J08_004045

GO term: aldehyde-lyase activity
Catalysis of the cleavage of a C-C bond in a molecule containing a hydroxyl group and a carbonyl group to form two smaller molecules, each being an aldehyde or a ketone.
Identifier: GO:0016832
Parent terms: is a carbon-carbon lyase activity
Child terms with annotated genes: dihydroneopterin aldolase activity (1); fructose-bisphosphate aldolase activity (1); indole-3-glycerol-phosphate lyase activity (1)
